# Bardet-Biedl syndrome

Organism: Homo sapiens
Source: Harmonizome dataset ClinVar Gene-Phenotype Associations
Set type: phenotype
Association: gene-phenotype associations by crowd-sourced curation
Measurement: genetic association by literature curation

An autosomal recessive disease that results from mutations in multiple BBS genes affecting cellular cilia structure or function (ciliopathy) resulting in variable presentation and characterized principally by obesity, retinitis pigmentosa,vision loss, polydactyly, mental retardation, hypogonadism, and renal failure in some cases. (Human Disease Ontology, DOID_1935)

Genes (8):
BBS1, BBS10, BBS12, BBS2, BBS4, BBS5, BBS7, MKKS

Link: http://www.omim.org/entry/209900
